Set: PMC6848764 F2
Species: Homo sapiens
Database: Enrichr library PFOCR Pathways 2023
Study: PMC6848764
Set type: genes read from a pathway figure of a published paper
Resource: https://pfocr.wikipathways.org/

Genes (13):
ATG7, CRK, DEPTOR, GLI1, GLI2, GLI3, GSK3B, IFT20, MLST8, MTOR, OFD1, SMO, SUFU
